2-hydroxyphytanoyl-CoA lyase activity
Rattus norvegicus, Gene Ontology annotations

Catalysis of the reaction: 2-hydroxyphytanoyl-CoA = 2,6,10,14-tetramethylpentadecanal + formyl-CoA.

Identifier: GO:0106376
Parent terms: is a 2-hydroxyacyl-CoA lyase activity
Aspect: molecular function
Evidence codes: IEA electronic annotation; ISO sequence orthology; ISS sequence or structural similarity

Genes annotated directly (1):
- Hacl1 (2-hydroxyacyl-CoA lyase 1): enables, ISS; IEA; ISO
